Transcription factor: ZNF302 (zinc finger protein 302)
Species: Homo sapiens
Database: ChEA3 tissue library, lung
Content: genes co-expressed with the factor in samples of this tissue

Co-expressed genes (300):
GMFB, HEPACAM, NCALD, RPSAP48, NDUFV3, LRRC69, S1PR2, OXA1L, ZNG1C, EFNA5, RP11-44M6.3, TPH1, NPM1P40, RNF168, GON4L, NEUROD2, ATAD3C, SPG7, IDH2, BMPR1B, CACNA1D, ZNF397, RP11-38O23.4, TNFSF13B, STRIP2,
RIPOR2, BTBD7P1, ZNF121, RP11-325O24.5, USP8, PRRG3, SINHCAFP3, PSG2, CEBPZOS, LMOD3, WIPF2, PLCE1, SHOX, KCNJ2, AMFR, TTC28, RP4-569D19.5, MAFF, FBXL18, GDPGP1, CNNM2, CXCL14, MORC2, LRAT, AC255361.1,
GPM6A, DPPA4, DNASE1, AC006509.7, ME2, RNF24, SLITRK4, GPR17, RPS6KA6, RAB12, SOX11, LCMT2, GOLM2, SEZ6, FAM184B, PARD6B, DNMT3A, WASF2, HNRNPA1P54, ZNF26, FOXP1, GSG1L, YY1P1, PAQR8, RRP15,
PLEKHA3, EYA1, KCNJ15, GJD2, RNF152, BTBD9, APOOL, SKIL, PDZD8, MAVS, FGF23, PPM1K, SAMD11P1, CACNA1C, ADAMTS7P3, PRRT2, STAG2, BICC1, LPAR4, MED28, PCDHGA10, RP11-98J23.1, WDR74, LIN52, RP11-848G14.5,
RP11-598O12.1, NUP214, STARD9, NABP1, SMG1P4, PPP1R12B, SCYL3, RP11-861L17.2, RP11-974F13.5, MYO7B, ZC3H8, NEGR1, NHSL2, YIPF4, KIAA0930, NEUROD1, CNOT6L, PAN3, RP11-415D17.1, CD47, SLC13A5, NUTM2B, SPATA31G1, HYCC1, CLIP1,
U51561.1, GSTM3P2, PKD1, MATR3, DMWD, GPR82, RP11-24B13.2, TSPAN7, NKD1, PPARA, ZBTB20, SLC25A37, RP11-154D6.2, MARK2P8, IGHVII-30-43, CICP14, SENP7, RP11-193I22.2, RP11-795J1.2, TNXB, DOCK7, PLEKHM1P1, NPIPB4, KAT7, RNY4P13,
NDUFA3P2, TNRC6B, NFASC, RP11-351O1.3, SHROOM4, MTND4LP9, BTN3A2, NUTM2A, NEDD9, SP100, ZNF354B, UBE2CP3, GUSBP9, UBE2W, DIP2C-AS1, ZPR1, RYR2, SRSF6, FLVCR1, ABCA6, RP11-611O2.6, CDH23, RLIMP1, NOTCH4, IQCN,
RP11-17E4.1, OBSCN, COL6A6, RO60, HMCN2, TRIM13, CTC-232P5.4, YY1, ZNF264, MECP2, RP11-188C12.2, MIDEAS, MLLT3, AGO3, NFIC, SYNPO2, KIN, ACACB, RP11-21M7.2, ADARB1, CYP4Z2P, PDE11A, VRK3, RPL3P6, PCDH9,
DOCK4, PCSK7, GPM6B, PKD1P1, ZBTB16, PREX2, FAM124A, ABI2, OR5P3, SORBS1, PHLDB1, CASKIN2, ARHGEF17, ZNF688, ARID1B, LIMS2, RPL39P29, NDUFB4P6, CIITA, CHST12, GFOD1, NEDD4L, MYO15B, SYNE3, DDX3P1,
DGKH, ABCA10, MDM4, DOCK6, PRSS48, HSPA4, AP3B2, SMAD6, CATSPER2, RBMS2, SLC35E3, TRANK1, NAIP, PKD1P6, METTL2A, CSPG4P12, SCAND2P, KMT2D, FANCC, AL136097.1, RP11-651K21.1, RP11-403D15.1, AC009060.1, PURA, SETBP1,
FOXK1, UBAP1L, LRCH3, CTD-2192J16.20, IGSF10, RP11-823P9.3, MARCHF6, HSPE1P11, WASH5P, RP11-94P14.1, RP11-90D4.4, SBK1, LRIG2, KLC1, LRRTM2, PDLIM3, HLA-DQA1, FP325331.1, SLC60A2, HEMK1, MIX23, OR5P2, ZNF587, FBXL20, VPS13D,
SEMA6A, HECTD4, PHYKPL, UBN2, RP11-1023L17.2, ATXN2, PDZD2, NUTM2D, POLR2J3, RP11-462D18.2, MLYCD, EEF2K, RP11-301A5.2, RAD54L2, TBX2, HMCN1, TNS2, DCD, MAPKAPK5, GAPDHP59, ST3GAL2, ZBTB37, RTEL1-TNFRSF6B, C15orf40, RP11-882I15.1
